# Lung V2 (HLCA)-ann Finest level-Subpleural Fibroblasts

Organism: Homo sapiens
Source: Enrichr library Azimuth 2023
Set type: marker genes of a cell type
Resource: https://azimuth.hubmapconsortium.org/

Genes (9):
MT1X, C1R, MT1E, COL1A2, PLA2G2A, SELENOM, COL3A1, MT1M, NNMT
